protein phosphatase binding
Saccharomyces cerevisiae S288C, Gene Ontology annotations

Binding to a protein phosphatase.

Identifier: GO:0019903
Parent terms: is a phosphatase binding
Child terms with annotated genes: protein phosphatase 1 binding (10); protein phosphatase 2B binding (1)
Aspect: molecular function
Evidence codes: IDA direct assay; IEA electronic annotation

Genes annotated directly (1):
- WHI2 (Whi2p): enables, IDA (has input PSR1) PMID:12090248

Genes annotated directly: enables, IEA (4):
SAP155, SAP190, SAP4, SAP185

Further genes annotated to more specific terms (11):
CSS1, GAC1, GIP1, GIP2, GIP3, GIP4, PIG1, PIG2, RCN1, SCD5, YPI1
